lens morphogenesis in camera-type eye
Xenopus laevis, Gene Ontology annotations

The process in which the anatomical structures of the lens are generated and organized. The lens is a transparent structure in the eye through which light is focused onto the retina. An example of this process is found in Mus musculus.

Identifier: GO:0002089
Synonyms: lens morphogenesis; lens morphogenesis in camera-style eye
Parent terms: is a anatomical structure morphogenesis; part of lens development in camera-type eye; part of camera-type eye morphogenesis
Child terms with annotated genes: lens fiber cell morphogenesis (1)
Aspect: biological process
Evidence codes: ISS sequence or structural similarity

Genes annotated directly (1):
- tdrd7.L (tudor domain containing 7 L homeolog): acts upstream of or within, ISS

Further genes annotated to more specific terms (1):
- prox1.L (prospero homeobox 1 L homeolog)
